Organism: Homo sapiens
Source: Enrichr library PFOCR Pathways 2023
Set type: genes read from a pathway figure of a published paper
Resource: https://pfocr.wikipathways.org/

Genes (13):
- C1S (complement C1s)
- C1S1
- C1S2
- C2 (complement C2)
- C3 (complement C3)
- C5 (complement C5)
- CD46 (CD46 molecule)
- CD59 (CD59 molecule (CD59 blood group))
- CD59B
- CR1 (complement C3b/C4b receptor 1 (Knops blood group))
- FH (fumarate hydratase)
- FLNB (filamin B)
- TCN1 (transcobalamin 1)

Gene set: PMC2955993 F1
Study: PMC2955993
